Organism: Homo sapiens
Source: Harmonizome dataset Reactome Pathways 2024
Set type: pathway
Association: protein-pathway associations from curated pathways
Measurement: association by literature curation

Genes (10):
SLC4A10, SLC4A2, SLC4A4, SLC4A7, SLC4A9, AHCYL2, SLC4A8, SLC4A1, SLC4A3, SLC4A5

Set: Bicarbonate transporters
Link: https://reactome.org/PathwayBrowser/#/R-HSA-425381
